# MP:0010090 increased circulating creatine kinase level

Organism: Mus musculus
Source: Enrichr library MGI Mammalian Phenotype 2017
Set type: genes associated with a phenotype

Genes (19):
Ano10 Capn3 Agl Large1 Epb41 Itga7 Ighmbp2 Sgcg Gbe1 Nos3 Epc1 Ghr Col4a1 Cav3 Sgca Sgcd Zmpste24 Lmna Zdhhc13
